Organism: Homo sapiens
Source: DisGeNET, curated associations
Class: Sign or Symptom

Associated genes (101):
- ABAT (4-aminobutyrate aminotransferase): score 0.30; CTD; 1 papers
- ACAT1 (acetyl-CoA acetyltransferase 1): score 0.30; CTD; 1 papers
- ACHE (acetylcholinesterase (Yt blood group)): score 0.30; CTD; 2 papers
- ADCYAP1 (adenylate cyclase activating polypeptide 1): score 0.30; CTD; 1 papers
- ADORA2A (adenosine A2a receptor): score 0.30; CTD; 1 papers
- ADRA1B (adrenoceptor alpha 1B): score 0.30; CTD; 1 papers
- AGT (angiotensinogen): score 0.30; CTD; 1 papers
- ALAD (aminolevulinate dehydratase): score 0.30; CTD; 1 papers
- ALPL (alkaline phosphatase, biomineralization associated): score 0.30; CTD; 2 papers
- APEX1 (apurinic/apyrimidinic endodeoxyribonuclease 1): score 0.30; CTD; 1 papers
- APOE (apolipoprotein E): score 0.30; CTD; 1 papers
- ATP7A (ATPase copper transporting alpha): score 0.30; CTD; 1 papers
- BCHE (butyrylcholinesterase): score 0.30; CTD; 3 papers
- BDNF (brain derived neurotrophic factor): score 0.30; CTD; 3 papers
- CAT (catalase): score 0.30; CTD; 3 papers
- CCK (cholecystokinin): score 0.30; CTD; 1 papers
- CHAT (choline O-acetyltransferase): score 0.30; CTD; 1 papers
- CHRM1 (cholinergic receptor muscarinic 1): score 0.30; CTD; 5 papers
- CHRNA3 (cholinergic receptor nicotinic alpha 3 subunit): score 0.30; CTD; 1 papers
- CHRNA4 (cholinergic receptor nicotinic alpha 4 subunit): score 0.30; CTD; 2 papers
- CHRNA5 (cholinergic receptor nicotinic alpha 5 subunit): score 0.30; CTD; 2 papers
- CHRNA7 (cholinergic receptor nicotinic alpha 7 subunit): score 0.30; CTD; 5 papers
- CHRNB4 (cholinergic receptor nicotinic beta 4 subunit): score 0.30; CTD; 2 papers
- CLU (clusterin): score 0.30; CTD; 1 papers
- ABCC2 (ATP binding cassette subfamily C member 2): score 0.30; CTD; 1 papers
- CNR1 (cannabinoid receptor 1): score 0.30; CTD; 1 papers
- CRH (corticotropin releasing hormone): score 0.30; CTD; 6 papers
- CYP11A1 (cytochrome P450 family 11 subfamily A member 1): score 0.30; CTD; 1 papers
- DRD1 (dopamine receptor D1): score 0.30; CTD; 2 papers
- DRD2 (dopamine receptor D2): score 0.30; CTD; 3 papers
- DRD3 (dopamine receptor D3): score 0.30; CTD; 1 papers
- FAAH (fatty acid amide hydrolase): score 0.30; CTD; 1 papers
- FGF2 (fibroblast growth factor 2): score 0.30; CTD; 1 papers
- FOXG1 (forkhead box G1): score 0.30; CTD; 1 papers
- FOS (Fos proto-oncogene, AP-1 transcription factor subunit): score 0.30; CTD; 4 papers
- GABRA5 (gamma-aminobutyric acid type A receptor subunit alpha5): score 0.30; CTD; 1 papers
- GAD2 (glutamate decarboxylase 2): score 0.30; CTD; 2 papers
- GAMT (guanidinoacetate N-methyltransferase): score 0.30; CTD; 1 papers
- GNB3 (G protein subunit beta 3): score 0.30; CTD; 1 papers
- GRIK1 (glutamate ionotropic receptor kainate type subunit 1): score 0.30; CTD; 1 papers
- HTR1A (5-hydroxytryptamine receptor 1A): score 0.30; CTD; 3 papers
- HTR1B (5-hydroxytryptamine receptor 1B): score 0.30; CTD; 1 papers
- IDH2 (isocitrate dehydrogenase (NADP(+)) 2): score 0.30; CTD; 1 papers
- IFNB1 (interferon beta 1): score 0.30; CTD; 1 papers
- IL1B (interleukin 1 beta): score 0.30; CTD; 1 papers
- IL6 (interleukin 6): score 0.30; CTD; 1 papers
- IMPA1 (inositol monophosphatase 1): score 0.30; CTD; 1 papers
- INS (insulin): score 0.30; CTD; 2 papers
- KCNA2 (potassium voltage-gated channel subfamily A member 2): score 0.30; CTD; 1 papers
- KCNJ11 (potassium inwardly rectifying channel subfamily J member 11): score 0.30; CTD; 1 papers
- KCNQ2 (potassium voltage-gated channel subfamily Q member 2): score 0.30; CTD; 1 papers
- LEP (leptin): score 0.30; CTD; 1 papers
- LETM1 (leucine zipper and EF-hand containing transmembrane protein 1): score 0.30; CTD; 1 papers
- MECP2 (methyl-CpG binding protein 2): score 0.30; CTD; 1 papers
- MT3 (metallothionein 3): score 0.30; CTD; 1 papers
- NGF (nerve growth factor): score 0.30; CTD; 1 papers
- NGFR (nerve growth factor receptor): score 0.30; CTD; 1 papers
- NOS1 (nitric oxide synthase 1): score 0.30; CTD; 1 papers
- NOS2 (nitric oxide synthase 2): score 0.30; CTD; 1 papers
- NPY (neuropeptide Y): score 0.30; CTD; 3 papers
- OPRK1 (opioid receptor kappa 1): score 0.30; CTD; 2 papers
- OPRM1 (opioid receptor mu 1): score 0.30; CTD; 2 papers
- OXT (oxytocin/neurophysin I prepropeptide): score 0.30; CTD; 6 papers
- PAM (peptidylglycine alpha-amidating monooxygenase): score 0.30; CTD; 1 papers
- PDYN (prodynorphin): score 0.30; CTD; 1 papers
- POLG (DNA polymerase gamma, catalytic subunit): score 0.30; CTD; 2 papers
- POMC (proopiomelanocortin): score 0.30; CTD; 6 papers
- PRKCD (protein kinase C delta): score 0.30; CTD; 1 papers
- PTGS2 (prostaglandin-endoperoxide synthase 2): score 0.30; CTD; 1 papers
- PVALB (parvalbumin): score 0.30; CTD; 1 papers
- REST (RE1 silencing transcription factor): score 0.30; CTD; 1 papers
- SLC1A1 (solute carrier family 1 member 1): score 0.30; CTD; 1 papers
- SLC2A1 (solute carrier family 2 member 1): score 0.30; CTD; 3 papers
- SLC6A1 (solute carrier family 6 member 1): score 0.30; CTD; 1 papers
- SLC6A2 (solute carrier family 6 member 2): score 0.30; CTD; 1 papers
- SLC8A1 (solute carrier family 8 member A1): score 0.30; CTD; 1 papers
- SLC8A3 (solute carrier family 8 member A3): score 0.30; CTD; 1 papers
- SOD2 (superoxide dismutase 2): score 0.30; CTD; 1 papers
- SST (somatostatin): score 0.30; CTD; 3 papers
- SSTR2 (somatostatin receptor 2): score 0.30; CTD; 1 papers
- CDKL5 (cyclin dependent kinase like 5): score 0.30; CTD; 1 papers
- SYN2 (synapsin II): score 0.30; CTD; 1 papers
- TBCD (tubulin folding cofactor D): score 0.30; CTD; 1 papers
- TCF4 (transcription factor 4): score 0.30; CTD; 1 papers
- TRH (thyrotropin releasing hormone): score 0.30; CTD; 2 papers
- TSC1 (TSC complex subunit 1): score 0.30; CTD; 1 papers
- TSC2 (TSC complex subunit 2): score 0.30; CTD; 2 papers
- SLC30A1 (solute carrier family 30 member 1): score 0.30; CTD; 1 papers
- MPDZ (multiple PDZ domain crumbs cell polarity complex component): score 0.30; CTD; 1 papers
- NRP2 (neuropilin 2): score 0.30; CTD; 1 papers
- SIGMAR1 (sigma receptor chaperone 1): score 0.30; CTD; 1 papers
- PNKP (polynucleotide kinase 3'-phosphatase): score 0.30; CTD; 1 papers
- GHRL (ghrelin and obestatin prepropeptide): score 0.30; CTD; 1 papers
- RBFOX1 (RNA binding fox-1 homolog 1): score 0.30; CTD; 1 papers
- CNNM2 (cyclin and CBS domain divalent metal cation transport mediator 2): score 0.30; CTD; 1 papers
- PLPPR1 (phospholipid phosphatase related 1): score 0.30; CTD; 1 papers
- SLC17A7 (solute carrier family 17 member 7): score 0.30; CTD; 1 papers
- SLC12A5 (solute carrier family 12 member 5): score 0.30; CTD; 1 papers
- MIB1 (MIB E3 ubiquitin protein ligase 1): score 0.30; CTD; 1 papers
- PIGM (phosphatidylinositol glycan anchor biosynthesis class M): score 0.30; CTD; 1 papers
- HCN1 (hyperpolarization activated cyclic nucleotide gated potassium channel 1): score 0.30; CTD; 1 papers

Disease: Non-epileptic convulsion
UMLS: C0751056
